Organism: Homo sapiens
Source: Enrichr library lncHUB lncRNA Co-Expression
Set type: genes whose expression correlates most with the named gene across public RNA-seq samples
Resource: https://amp.pharm.mssm.edu/lnchub/

Genes (100):
- ACTR3C (actin related protein 3C)
- ADAM20 (ADAM metallopeptidase domain 20)
- AFG2A (AAA ATPase AFG2A)
- ALMS1 (ALMS1 centrosome and basal body associated protein)
- ANKAR (ankyrin and armadillo repeat containing)
- ANKRD26 (ankyrin repeat domain 26)
- ANKRD30A (ankyrin repeat domain 30A)
- ANKRD36 (ankyrin repeat domain 36)
- ANKRD36B (ankyrin repeat domain 36B)
- ANKRD61 (ankyrin repeat domain 61)
- ASH1L (ASH1 like histone lysine methyltransferase)
- ATM (ATM serine/threonine kinase)
- BDP1 (BDP1 general transcription factor IIIB subunit)
- BIRC6 (baculoviral IAP repeat containing 6)
- BLTP1 (bridge-like lipid transfer protein family member 1)
- BRWD1 (bromodomain and WD repeat domain containing 1)
- C11orf65 (chromosome 11 open reading frame 65)
- CCDC7 (coiled-coil domain containing 7)
- CEP350 (centrosomal protein 350)
- CES4A (carboxylesterase 4A)
- CLMN (calmin)
- DCDC1 (doublecortin domain containing 1)
- DGKH (diacylglycerol kinase eta)
- DIP2C-AS1 (DIP2C antisense RNA 1)
- DNAH14 (dynein axonemal heavy chain 14)
- DUX4 (double homeobox 4)
- ELOA3BP (elongin A3 family member B, pseudogene)
- ELOA3DP (elongin A3 family member D, pseudogene)
- ELOA3P (elongin A3, pseudogene)
- FSIP2 (fibrous sheath interacting protein 2)
- GARIN6 (golgi associated RAB2 interactor family member 6)
- GCNT7 (glucosaminyl (N-acetyl) transferase family member 7)
- GPR52 (G protein-coupled receptor 52)
- GREB1L (GREB1 like retinoic acid receptor coactivator)
- IL5 (interleukin 5)
- INO80D (INO80 complex subunit D)
- KIAA0825 (KIAA0825)
- LCOR (ligand dependent nuclear receptor corepressor)
- MBD5 (methyl-CpG binding domain protein 5)
- MLH3 (mutL homolog 3)
- MON2 (MON2 regulator of endosome-to-Golgi trafficking)
- MYOCOS (myocilin opposite strand)
- N4BP2L2 (NEDD4 binding protein 2 like 2)
- NEBL (nebulette)
- NOTCH2NLA (notch 2 N-terminal like A)
- OR13G1 (olfactory receptor family 13 subfamily G member 1)
- OR14A2 (olfactory receptor family 14 subfamily A member 2)
- OR1L4 (olfactory receptor family 1 subfamily L member 4)
- OR1L6 (olfactory receptor family 1 subfamily L member 6)
- OR2A4 (olfactory receptor family 2 subfamily A member 4)
- PATJ (PATJ crumbs cell polarity complex component)
- PBOV1 (prostate and breast cancer overexpressed 1)
- PCBD2 (pterin-4 alpha-carbinolamine dehydratase 2)
- PCSK6 (proprotein convertase subtilisin/kexin type 6)
- PLEKHA1 (pleckstrin homology domain containing A1)
- POTEC (POTE ankyrin domain family member C)
- POU5F2 (POU domain class 5, transcription factor 2)
- PRELID2 (PRELI domain containing 2)
- PRSS37 (serine protease 37)
- RBM15 (RNA binding motif protein 15)
- RC3H1 (ring finger and CCCH-type domains 1)
- RNF113B (ring finger protein 113B)
- SHPRH (SNF2 histone linker PHD RING helicase)
- SLC4A7 (solute carrier family 4 member 7)
- SLC60A2 (solute carrier family 60 member 2)
- SPATA12 (spermatogenesis associated 12)
- SPATA31G1 (SPATA31 subfamily G member 1)
- STH (saitohin)
- TAS2R13 (taste 2 receptor member 13)
- TAS2R19 (taste 2 receptor member 19)
- TAS2R3 (taste 2 receptor member 3)
- TAS2R30 (taste 2 receptor member 30)
- TAS2R31 (taste 2 receptor member 31)
- TAS2R4 (taste 2 receptor member 4)
- TAS2R50 (taste 2 receptor member 50)
- TTLL2 (tubulin tyrosine ligase like 2)
- TYW5 (tRNA-yW synthesizing protein 5)
- UBN2 (ubinuclein 2)
- USP17L2 (ubiquitin specific peptidase 17 like family member 2)
- USP17L7 (ubiquitin specific peptidase 17 like family member 7)
- USP37 (ubiquitin specific peptidase 37)
- USP45 (ubiquitin specific peptidase 45)
- VMP1 (vacuole membrane protein 1)
- VPS13A (vacuolar protein sorting 13 homolog A)
- VPS13B (vacuolar protein sorting 13 homolog B)
- WDR74 (WD repeat domain 74)
- ZBED6 (zinc finger BED-type containing 6)
- ZBTB37 (zinc finger and BTB domain containing 37)
- ZNF26 (zinc finger protein 26)
- ZNF407 (zinc finger protein 407)
- ZNF417 (zinc finger protein 417)
- ZNF460 (zinc finger protein 460)
- ZNF484 (zinc finger protein 484)
- ZNF587B (zinc finger protein 587B)
- ZNF611 (zinc finger protein 611)
- ZNF717 (zinc finger protein 717)
- ZNF782 (zinc finger protein 782)
- ZNF808 (zinc finger protein 808)
- ZNF814 (zinc finger protein 814)
- ZNF91 (zinc finger protein 91)

Gene set: PCSK6-AS1
